# GOBP_MICROVILLUS_ASSEMBLY

Organism: Homo sapiens
Source: MSigDB 2026.2.Hs, GO biological process

microvillus assembly

Members (13):
- NHERF1 (NHERF family PDZ scaffold protein 1)
- PODXL (podocalyxin like)
- RAPGEF2 (Rap guanine nucleotide exchange factor 2)
- EZR (ezrin)
- RAP1GAP (RAP1 GTPase activating protein)
- FXYD5 (FXYD domain containing ion transport regulator 5)
- FSCN1 (fascin actin-bundling protein 1)
- RAP2A (RAP2A, member of RAS oncogene family)
- STK26 (serine/threonine kinase 26)
- ESPN (espin)
- ATP8B1 (ATPase phospholipid transporting 8B1)
- RAPGEF6 (Rap guanine nucleotide exchange factor 6)
- TNIK (TRAF2 and NCK interacting kinase)

Exact source: GO:0030033
